positive regulation of nephron tubule epithelial cell differentiation
Canis lupus familiaris, Gene Ontology annotations

Any process that activates or increases the frequency, rate or extent of nephron tubule epithelial cell differentiation.

Identifier: GO:2000768
Parent terms: is a positive regulation of epithelial cell differentiation; is a regulation of nephron tubule epithelial cell differentiation
Regulates: positively regulates nephron tubule epithelial cell differentiation
Aspect: biological process
Evidence codes: IEA electronic annotation

Genes annotated directly (1):
- LHX1 (LIM homeobox 1): involved in, IEA
